C16orf80
Homo sapiens, miEAA, NPInter mature

microRNAs (27):
hsa-miR-205-5p hsa-miR-4307 hsa-miR-19b-2-5p hsa-miR-212-5p hsa-miR-204-3p hsa-miR-19b-1-5p hsa-miR-922 hsa-miR-589-3p hsa-miR-7153-5p hsa-miR-129-2-3p hsa-miR-335-3p hsa-miR-3120-3p hsa-miR-33a-3p hsa-miR-19a-3p hsa-miR-146b-3p hsa-miR-577 hsa-miR-508-3p hsa-miR-146b-5p hsa-miR-4262 hsa-miR-21-3p hsa-miR-9-5p hsa-miR-330-3p hsa-miR-4291 hsa-miR-211-3p hsa-miR-146a-3p
hsa-miR-181b-3p hsa-miR-326
